monoatomic ion transport
Pseudomonas aeruginosa PAO1, Gene Ontology annotations

The directed movement of a monoatomic ion into, out of or within a cell, or between cells, by means of some agent such as a transporter or pore. Monatomic ions (also called simple ions) are ions consisting of exactly one atom.

Identifier: GO:0006811
Parent terms: is a transport
Child terms with annotated genes: monoatomic cation transport (171); monoatomic anion transport (1); monoatomic ion transmembrane transport (121)
Aspect: biological process
Evidence codes: IEA electronic annotation

Genes annotated directly: involved in, IEA (5):
PA5251 PA4394 PA1496 PA4925 cmpX

Further genes annotated to more specific terms (178):
atpA, atpB, atpD, atpE, atpF, bfrA, bfrB, cc4, ccmA, ccmB, ccmC, ccmF, ccoN1, ccoN2, ccoO1, ccoO2, ccoP1, ccoP2, ccoQ1, ccoQ2, cmaX, coIII, corA, coxA, coxB,
cyoA, cyoB, cyoC, cyoD, czcA, czcB, fecA, femA, femI, fepB, fepC, fepD, fepG, fiuA, foxA, fptA, fpvA, fpvB, fruA, gltP, hasR, kdpA, kdpB, kdpC, kdpF,
kefB, kup, lldP, mgtA, mgtE, mscL, ndh, nhaB, nhaP, norB, nosZ, nqrA, nqrB, nqrC, nqrD, nqrE, nqrF, nuoA2, nuoB, nuoD, nuoF, nuoG, nuoJ, nuoL, nuoM,
nuoN, oprC, PA0151, PA0397, PA0434, PA0521, PA0781, PA0809, PA0846, PA1054, PA1055, PA1056, PA1057, PA1058, PA1059, PA1190, PA1297, PA1302, PA1322, PA1365, PA1408, PA1429, PA1478, PA1549, PA1613,
PA1697, PA1856, PA1873, PA1883, PA1922, PA2033, PA2135, PA2204, PA2252, PA2289, PA2407, PA2410, PA2435, PA2452, PA2482, PA2533, PA2604, PA2910, PA2911, PA2914, PA3233, PA3268, PA3468, PA3538, PA3573,
PA3641, PA3660, PA3690, PA3739, PA3839, PA3851, PA3920, PA3963, PA4133, PA4136, PA4156, PA4334, PA4358, PA4383, PA4430, PA4431, PA4467, PA4514, PA4532, PA4629, PA4675, PA4707, PA4709, PA4822, PA4837,
PA4880, PA4897, PA5021, PA5022, PA5076, PA5121, PA5248, PA5435, PA5473, PA5498, PA5518, PA5529, PA5530, pcaT, pfeA, phuR, pirA, pntAA, pntAB, pntB, putP, pvcD, tonB, tonB2, trkA,
trkH, znuB, znuC
